GO term: ATP-dependent H3-H4 histone complex chaperone activity
Species: Schizosaccharomyces pombe
Database: Gene Ontology annotations
Description: A histone chaperone that carries a H3-H4 histone complex, driven by ATP hydrolysis.
Identifier: GO:0140665
Synonyms: H3-H4 dimer loading activity; histone H3-H4 dimer loading activity
Parent terms: is a H3-H4 histone complex chaperone activity; is a ATP-dependent histone chaperone activity
Aspect: molecular function
Evidence codes: EXP inferred from experiment; IDA direct assay

Genes annotated directly (3):
- abo1 (ATPase histone chaperone Abo1): enables, IDA (part of DNA replication-dependent chromatin assembly) PMID:31848341; IDA (part of chromatin remodeling) PMID:33658433; EXP (part of transcription initiation-coupled chromatin remodeling) PMID:34580178
- slm9 (histone H3.3-H4 chaperone, HIR complex WD repeat subunit Hip2): enables, EXP (part of transcription initiation-coupled chromatin remodeling) PMID:34580178
- fft3 (protein Fft3): enables, EXP (part of transcription elongation-coupled chromatin remodeling) PMID:28218250
